Gene-disease associations from all sources, text mining included, DisGeNET
Organism: Homo sapiens

Gait, Frontal: L1CAM, SOD1, MSL3, TTC19
Gait, Hemiplegic: L1CAM, SOD1, MSL3, TTC19
Gait, Hysterical: L1CAM, SOD1, MSL3, TTC19
Gait, Rigid: L1CAM, SOD1, MSL3, TTC19
Gait, Stumbling: L1CAM, SOD1, MSL3, TTC19
Gait, Widebased: L1CAM, SOD1, MSL3, TTC19
Galactorrhea associated with childbirth: PRL, PRLR, TRH
Galactorrhea not associated with childbirth: PRL, PRLR, TRH
Galactosuria: GALK1, GALE, GALT, TTC37
Galectin-3 measurement: FBXO34
Gallbladder Melanoma: BRAF, MAP2K7
Gallbladder absent: FOXF1, SON, SPECC1L, INTU, RFX6
Gallbladder adenoma: TP53, APC, KRAS
Gallbladder squamous cell carcinoma: FGF3, INTS2, CD109
Gallstone pancreatitis: CD19, IL6, LIX1, BTBD8
Gambling: DRD3
Gamma aminobutyric acid transaminase deficiency: ABAT, TMEM186
Gamma glutamyl transferase measurement: GGT1, OAS1, HNF1A, ZNF827, HECTD4
Gamma thalassemia: HBG1, HBG2
Gamma-Glutamylcysteine Synthetase Deficiency, Hemolytic Anemia due to: GCLC
Gamma-cystathionase deficiency: CTH, PRDX1, MMACHC, LMBRD1, DGUOK
Gammopathy: KIT
Ganglioglioma, Intracranial: NSD1
Ganglioneuroblastoma, Intermixed: MYCN, PHOX2B
Ganglioneuroblastoma, Nodular: MYCN
Gangliosidosis, Generalized GM1, Type 1 (disorder): GLB1, TMPPE
Gangliosidosis, Generalized GM1, Type 2: GLB1, TMPPE
Gangliosidosis, Generalized GM1, Type 3: GLB1, TMPPE
Gangliosidosis, Generalized GM1, Type I, with Cardiac Involvement: GLB1
Gap in ribs: SNRPB
Gardner Fibroma: APC, CTNNB1, FAP
Gas Gangrene: HSPG2, MMP9, THBD
Gas bubble disease: TCOF1
Gastric Adenosquamous Carcinoma: CDKN2A, H3P10
Gastric Burkitt Lymphoma: MYC
Gastric Carcinoid Tumor: SST
Gastric Carcinoma with Lymphoid Stroma: TP53, PDLIM7, CDKN1A, CD274
Gastric Choriocarcinoma: PTEN
Gastric Fistula: SPINK1
Gastric Hepatoid Adenocarcinoma: AFP, CEACAM5, BPIFA1
